Organism: Homo sapiens
Source: UniBind robust binding sites (part 6 of 10)
Method: ChIP-seq peaks with a well-placed motif match, within 1000 bases of a transcription start site; from most of the collection's experiments

Genes with a site, most supported first, continued:
LOC107986669, RPS6KA2-IT1, ENSG00000166984, AL356123.1, LOC441179, ENSG00000146521, AL009178.3, FRMD1, ENSG00000237987, AL606970.2, LINC00574, AL049612.1, DLL1, AL078605.1, FAM120B, PSMB1, ENSG00000287883, FAM20C, PDGFA, COX19, AC091729.2, CHLSN, ZFAND2A-DT, ENSG00000225981, AC093734.1,
LOC105375303, ELFN1-AS1, SNX8, ENSG00000230914, MIR4648, TTYH3, GNA12, CARD11-AS1, RBAK, RBAK-RBAKDN, ZNF890P, AC006483.2, RNF216, OCM, AIMP2, PMS2, FAM220A, SMIM10L3, RAC1, INTS15, LOC124901582, ENSG00000244167, C1GALT1, UMAD1, ENSG00000283549,
TMEM106B, ARL4A, LOC124900237, RPL36AP26, CRPPA, SOSTDC1, ANKMY2, SNORA63, ITGB8, ITGB8-AS1, ENSG00000223866, RAPGEF5, MTCYBP42, SNHG26, ENSG00000232627, TRA2A, ENSG00000232553, CCDC126, ENSG00000231328, AC003044.1, PALS2, OSBPL3, AC005100.1, LINC03007, ENSG00000239622,
ENSG00000288962, NFE2L3, LINC02981, LINC03095, SKAP2, CREB5, CHN2, PRR15, ENSG00000223813, ENSG00000288973, AC007036.2, AC007036.3, ENSG00000235859, CRHR2, ENSG00000223419, INMT, INMT-MINDY4, ADCYAP1R1, ENSG00000237004, AC018645.3, ENSG00000250756, RPL7AP78, LOC100421336, FLJ20712, ENSG00000287032,
SEPTIN7, ANLN, MATCAP2, AC006960.2, RNU6-565P, TRGV8, AC006033.2, ENSG00000226212, TRGV5, TRGV2, ENSG00000226220, TUBG1P, ENSG00000241057, ENSG00000239556, MIR6837, AC017116.1, AEBP1, MIR4649, POLD2, RNA5SP230, MYL7, GCK, YKT6, CAMK2B, NUDCD3,
ENSG00000271586, AC013436.1, AC004854.2, SNORA5B, SNORA5C, ENSG00000226838, RNU6-326P, IGFBP3, ENSG00000242552, AC124014.1, FIGNL1, ENSG00000290114, DDC-AS1, DDC, LOC124901632, ENSG00000288798, ENSG00000227233, RNU1-14P, ENSG00000280890, AC099681.2, ENSG00000224971, CICP12, ENSG00000235738, SEPTIN14, MRPS17,
SUMF2, ENSG00000231504, ZNF479, AC099654.15, ENSG00000270957, ENSG00000233454, SAPCD2P4, LINC02848, AC092634.4, ENSG00000290564, HNRNPCP7, ENSG00000235349, ENSG00000224172, MTDHP1, ERV3-1, CCT6P1, CCT6A2P, GUSB, ENSG00000229886, CRCP, ENSG00000290090, AC068533.3, RNU6-313P, ENSG00000279785, ENSG00000244510,
ENSG00000234500, ENSG00000289015, AC005482.1, ENSG00000225209, RNU6-832P, RN7SKP75, RNA5SP232, CALN1, RN7SL625P, POM121, AC211476.2, RPL7AP77, TRIM50, BUD23, DNAJC30, ELN-AS1, CLIP2, ENSG00000287815, RNA5SP233, GTF2IRD1, ENSG00000242073, POM121C, SPDYE5, PMS2P3, CCL24,
RHBDD2, SNORA14A, ENSG00000280388, ENSG00000228829, UPK3B, ENSG00000241350, SPDYE18, ENSG00000237620, RN7SL869P, SEMA3C, RPL7P30, AC074183.1, ENSG00000280325, DBF4, SLC25A40, SRI-AS1, ENSG00000105793, ENSG00000280440, AC002458.1, AC000120.1, AC007566.1, PEX1, RBM48, FAM133B, CDK6-AS1,
HEPACAM2, MIR4652, PON2, SDHAF3, ASNS, RPS3AP29, MIR5692C2, OR7E38P, OCM2, AC093799.1, ENSG00000223402, TMEM130, TRRAP, RNF14P3, KPNA7, ZNF789, ZNF394, ZKSCAN5, GJC3, AC004522.3, AZGP1P1, LOC100128334, MCM7, AP4M1, ENSG00000292277,
PVRIG, SPDYE3, AC092849.2, PPP1R35-AS1, PPP1R35, SPACDR, ENSG00000225807, ENSG00000184414, ENSG00000274272, LRCH4, FBXO24, PCOLCE-AS1, TFR2, ACHE, ENSG00000235926, MOGAT3, DGAT2L7P, RPSAP46, PLOD3, ZNHIT1, MYL10, ENSG00000170409, ORAI2, ALKBH4, ENSG00000279482,
ENSG00000222386, ENSG00000271482, EFCAB10, ENSG00000233705, LAMB1, IFRD1, LOC128031837, ENSG00000288640, SAMTOR, ENSG00000279288, FOXP2, ENSG00000231210, ENSG00000004866, MTCYBP6, LOC100421782, ENSG00000214684, CTTNBP2, EIF3IP2, FAM3C, IQUB, ASB15-AS1, ENSG00000230820, AC000123.1, ENSG00000279265, ENSG00000240579,
PRRT4, IMPDH1, ENSG00000228700, HILPDA, HILPDA-AS1, ENSG00000273184, METTL2B, ENSG00000273270, FLNC, KCP, LOC392787, SMO, NRF1, AC078846.1, RNA5SP244, KLHDC10, LINC03008, SSMEM1, MEST, ENSG00000278055, AC016831.6, PODXL, PLXNA4, LOC100506937, EXOC4,
ENSG00000273297, AKR1B15, ENSG00000289175, RNF14P4, RPL15P11, STMP1, FAM180A, RNU6-223P, ENSG00000214815, ENSG00000234658, ZC3HAV1L, ENSG00000271537, LUC7L2, RNU6-911P, RNU1-58P, ENSG00000270512, SLC37A3, RAB19, ADCK2, ENSG00000242703, DENND11, WEE2, TAS2R5, TAS2R38, MGAM2,
TRBV2, TRBV3-1, TRBV5-1, TRBV4-2, ENSG00000239944, TRBV6-6, TRBV7-5, TRBV13, TRBV25-1, TRBV29-1, PRSS1, PRSS3P1, PRSS2, WBP1LP1, TRPV6, ENSG00000239293, PIP, OR2A25, OR2A12, OR2A15P, OR2A14, RN7SL72P, AC006974.1, AC006974.2, RNY4,
PDIA4, ZNF786, ZNF282, ZNF777, SSPOP, AC004877.1, ENSG00000284048, GIMAP8, GIMAP5, GIMAP3P, NOS3, AC010973.1, ASIC3, CDK5, SLC4A2, AC010973.2, ASB10, H2BK1, NUB1, WDR86, MIR3907, RHEB, ENSG00000290095, PRKAG2-AS2, RNU6-604P,
GALNT11, KMT2C, FABP5P3, LINC01003, AC006348.1, ENSG00000236408, ENSG00000278998, INSIG1, INSIG1-DT, AC008060.4, LOC105375594, CNPY1, AC009403.3, LOC124901789, ENSG00000224629, AC006372.2, AC006003.1, PTPRN2, LINC00689, ENSG00000288985, AC136777.1, AF067845.4, DLGAP2-AS1, CLN8, CLN8-AS1,
KBTBD11-OT1, AC019257.2, AC245164.1, MYOM2, ENSG00000289036, ENSG00000288782, AC245519.2, AC087369.2, AC018398.1, DEFA7P, FAM86B3P, LINC02950, LOC105379224, MIR4660, ENSG00000254091, RP1L1, SOX7-AS1, LOC101929269, TDH-AS1, FAM167A-AS1, RNU6-1084P, CTSB, AC107918.5, ENSG00000255174, ENSG00000284610,
ENSG00000290829, VPS37A, CNOT7, MTUS1, MTUS1-DT, PCM1, RPL35P6, AC023403.1, LOC124901902, DOK2, XPO7, FGF17, SFTPC, ENSG00000254064, ENSG00000248235, AC037459.2, PEBP4, CHILL1, ENSG00000289584, LOC105379327, ENSG00000254002, ENSG00000253535, ENSG00000253670, PPP2R2A, MIR6842,
CHRNA2, EPHX2, ENSG00000234770, CLU, MIR6843, ENSG00000253560, PBK, LOC100130612, ENSG00000250516, ENSG00000253907, AC021678.2, RNU6-178P, AC025871.3, AC025871.2, ENSG00000253567, FBXO16, HMBOX1, ENSG00000248159, UBXN8, ENSG00000253232, BUD31P1, ENSG00000233170, ENSG00000280064, ENSG00000270865, AP006545.1,
AP006545.3, STAR, AC016813.1, ADAM9, TM2D2, ADAM32, AC048387.1, GOLGA7, RN7SL149P, DKK4, SMIM19, RN7SL806P, FNTA, POMK, HSPA8P13, AC091163.1, ATP6V1G1P2, ENSG00000248347, ENSG00000253817, ENSG00000215177, ENSG00000286878, SNAI2, ENSG00000288761, ENSG00000253924, ENSG00000250494,
ENSG00000254687, AC131902.1, ENSG00000253667, TGS1, TMEM68, LOC100419616, RNA5SP266, LINC01606, LOC286177, ENSG00000215117, ENSG00000253821, NSMAF, ENSG00000278428, RAB2A, AC113143.3, ENSG00000271377, CLVS1, AC120042.1, ENSG00000253555, ARMC1, SNORD87, CSPP1, COPS5, ARFGEF1, ARFGEF1-DT,
AC022874.1, ENSG00000254051, SLCO5A1, SLCO5A1-AS1, LOC100288097, RN7SL675P, AC022730.3, RN7SL203P, EYA1, RDH10, LOC105375903, MIR5681A, MIR5681B, MIR2052HG, HIGD1AP6, ENSG00000254023, ZFHX4-AS1, PEX2, ENSG00000288756, IL7, ENSG00000285744, HEY1, LINC01607, ZBTB10, AC022778.1,
FABP12, RBIS, CA2, ENSG00000253549, RPL32P4, ATP6V0D2, GOLGA2P1, LOC124906712, NECAB1, PIP4P2, ENSG00000229182, AF181450.1, TRIQK, CIBAR1-DT, ENSG00000254387, MIR378D2, RPL34P18, AC023632.5, LOC100286997, RPS15AP26, TP53INP1, MIR3150BHG, MIR3150A, MIR3150B, CFAP418-AS1,
ENSG00000254079, MATN2, RPL30, ENSG00000288752, AP003355.2, AP003467.1, RPL19P14, RN7SKP85, ENSG00000253299, GAPDHP62, ANKRD46, SLEAR, ENSG00000253395, AP001330.5, NACA4P, NCALD, MIR5680, RRM2B, ENSG00000246263, SUMO2P19, UBR5, ENSG00000253633, KLF10, MTCO1P4, FZD6,
LOC105369147, DCSTAMP, AC012564.1, RNA5SP275, PKHD1L1, SYBU, ENSG00000255033, CSMD3, AC055788.1, ENSG00000225885, SAMD12, ENSG00000281641, LOC101927513, MAL2, AC021733.2, AC068413.1, ENSG00000253819, AC068228.3, SACK1A, LOC124902101, ZHX1, ATAD2, AC090193.1, ENSG00000250727, TMEM65,
RNF139, RNF139-DT, LOC105375743, NSMCE2, TRIB1, LINC00861, AC104370.1, ENSG00000278324, RNVU1-32, ENSG00000229140, ENSG00000224110, OC90, HPYR1, TG, SLA, ENSG00000254313, LOC101927822, ENSG00000277576, AC087045.2, AC103764.1, LINC01591, AC103955.1, COL22A1, AC107375.1, CHRAC1,
ENSG00000279786, DENND3-AS1, AC011676.1, LOC124900270, MROH5, LOC124902031, MIR4472-1, ENSG00000289338, LINC00051, RN7SL260P, TSNARE1, AC134682.1, ENSG00000232722, ENSG00000289477, ARC, LOC101928087, ENSG00000289411, AP006547.1, JRK, SLURP1, SLURP2, LYNX1, LYNX1-SLURP2, CYP11B2, ENSG00000253971,
ENSG00000247317, ENSG00000291308, LY6S-AS1, LY6S, LY6L, GLI4, RHPN1, RHPN1-AS1, AC067930.3, TIGD5, CCDC166, AC105219.2, SCRIB, EPPK1, MIR661, SPATC1, OPLAH, EXOSC4, ENSG00000290230, CYC1, HGH1, TSSK5P, SCX, MIR6848, FBXL6,
ADCK5, MIR1234, ENSG00000232600, TONSL, KIFC2, TMEM276, ENSG00000255182, AC084125.3, ARHGAP39, ZNF16, AL449043.1, DOCK8, AL158832.1, KANK1, LOC124902108, ENSG00000229875, H3P29, RPS27AP14, AL358053.1, ENSG00000224092, ENSG00000232104, INSL4, RLN2, RLN1, CD274,
PDCD1LG2, AL162253.1, BRD10, MIR4665, ENSG00000233846, ENSG00000237158, LINC02851, AL354707.1, PTPRD, IMP3P1, MPDZ, AL159169.2, AL162725.2, SCARNA8, AL161909.2, RPS6, NDUFA5P3, IFNA2, MTAP, ENSG00000264545, ENSG00000215221, ELAVL2, AL161628.1, IFT74, PLAA,
TEK, REXO6P, RIGI, CHMP5, BAG1, LOC105376020, AQP3, NOL6, ENSG00000225123, ENSG00000234373, ENSG00000231991, AL356489.3, AL356489.1, SNORD121B, TUBB4BP2, ENSG00000279336, SPMIP6, DNAI1, FAM219A, ENHO, ENSG00000232983, DNAJB5, DNAJB5-DT, SPATA31G1, VCP,
ATOSB, CIMIP2B, MIR4667, SIT1, ARHGEF39, RN7SL22P, RGP1, AL133410.1, OR13E1P, OR13J1, ENSG00000233659, HRCT1, ENSG00000225639, OR13C7, MIR4475, AL450267.1, ENSG00000232920, LINC01627, POLR1E, RN7SKP171, ENSG00000289295, LOC124900277, ENSG00000291061, ENSG00000237557, ENSG00000283246,
AL445584.2, ENSG00000204818, CYP4F60P, ENSG00000291166, ADGRF5P1, PRKACG, AL162390.1, KLF9, ENSG00000289159, ENSG00000233933, DPP3P2, ENSG00000270954, OSTF1, RFK, H3P32, GCNT1, TLE1, TLE1-DT, FRMD3-AS1, GKAP1, SLC28A3, AL353743.2, KIF27P2, C9orf153, TUT7,
LINC02834, GAS1RR, LOC105376127, DAPK1-IT1, LOC100420576, ENSG00000214888, ENSG00000290882, ENSG00000225385, NXNL2, MIR4289, S1PR3, SECISBP2, ENSG00000231799, IL6RP1, ROR2, MTCO3P29, MTATP6P29, ENSG00000225511, ENSG00000290644, ENSG00000236717, BEND3P2, PRSS47P, ENSG00000290645, NOL8, IPPK,
BICD2, LOC101927993, CARD19, WNK2, FAM120AOS, MIR548AU, AL360020.1, MIRLET7A1HG, ZNF169, LINC02603, ENSG00000237679, MIR2278, RNA5SP288, AL161729.3, PTCH1, AL161729.1, ENSG00000233820, ENSG00000277103, ENSG00000235494, ENSG00000254633, TDRD7, AL512590.3, TSTD2, NCBP1, KRT18P13,
PTCSC2, NANS, TRIM14, CORO2A, ANKS6, STX17, ENSG00000255145, OR13F1, NIPSNAP3B, ENSG00000201583, ENSG00000279609, TAL2, ENSG00000234323, RN7SL659P, AL358779.1, RNU6-984P, EPB41L4B, PTPN3, MIR3927, C9orf152, LOC105376219, UGCG, BSPRY, HDHD3, ENSG00000227482,
AMBP, KIF12, AL138895.1, WHRN, TMEM268, TNFSF15, TNFSF8, ENSG00000234692, CDK5RAP2, FBXW2, PSMD5, CNTRL, LOC645482, STOM, LOC102723324, RN7SL187P, PTGS1, OR1K1, ENSG00000261094, DENND1A, AL162724.1, ADGRD2, NR5A1, NR6A1, OLFML2A,
RPL35, RNU4-82P, MAPKAP1, AL589923.1, LOC101929116, AL162391.1, MVB12B, AL161731.1, DENRP4, AL162426.1, MIR3911, PTRH1, RNA5SP296, ENG, PIP5KL1, EEIG1, AL360268.2, LCN2, GOLGA2, SWI5, SLC27A4, URM1, CERCAM, ENSG00000228510, AL356481.3,
DYNC2I2, KYAT1, AL158151.2, ENSG00000179082, AL353803.5, ENSG00000236146, LOC124900275, NTMT1, ENSG00000234789, ASB6, PRRX2-AS1, TOR1B, TOR1A, C9orf78, USP20, HMCN2, RN7SL665P, FUBP3, QRFP, ENSG00000236658, AIF1L, ENSG00000288727, PLPP7, ENSG00000289000, UCK1,
AL160271.2, GTF3C4, DDX31, ENSG00000196205, MIR6877, OBP2B, SNORD36A, SNORD36B, SNORD24, SNORD36C, STKLD1, ADAMTS13, CACFD1, MYMK, AC002101.1, DBH-AS1, VAV2, BRD3OS, LOC100130548, BRD3, ENSG00000273249, WDR5, LINC02247, RXRA, MIR4669,
ENSG00000204011, ENSG00000232355, LOC105376314, ENSG00000279935, OLFM1, AL390778.2, LINC02907, AL353615.1, SOCS5P2, PPP1R26-AS1, OBP2A, PAEP, ENSG00000290889, SOHLH1, KCNT1, CAMSAP1, ENSG00000238058, UBAC1, NACC2, TMEM250, CR392000.2, CCDC187, DKFZP434A062, DNLZ, CARD9,
ENSG00000289701, NOTCH1, LINC01451, AGPAT2, ENSG00000274356, LCN10, LCN6, MIR6722, LCN15, ENSG00000224662, ENSG00000213212, ENSG00000288873, MAMDC4, EDF1, FBXW5, C8G, ENSG00000198454, ENSG00000236394, AL807752.2, AL807752.3, RNF208, CIMIP2A, STPG3, STPG3-AS1, NELFB,
BX255925.1, NRARP, MRPL41, DPH7, MIR602, CACNA1B-AS2, ENSG00000290588, ENSG00000228572, PLCXD1, LINC00685, PPP2R3B, AL732314.6, CSF2RA, MIR3690, IL3RA, P2RY8, ENSG00000223511, AL683807.2, LINC00102, STS, PUDP, MIR4767, FAM9B, SHROOM2, ARHGAP6,
MSL3, GPM6B, PIR, AP1S2, RBBP7, ENSG00000227873, CDKL5, PPEF1, PDHA1, SH3KBP1, MBTPS2, ENSG00000275681, ACOT9, RPL9P7, ZFX, ENSG00000271519, H2AL3, ENSG00000238123, RNU7-164P, MPC1L, AC092473.2, ZNF674, ENSG00000288759, NDUFB11, RBM10,
INE1, CDK16, ZNF157, ZNF41, SYN1, CXXC1P1, RPL7P57, ENSG00000235350, SUV39H1, SLC35A2, PIM2, ENSG00000279155, GRIPAP1, RN7SL262P, SYP, FOXP3, XAGE3, SMC1A, RIBC1, PHF8, MAGED2, ZXDB, ZXDA, KIF4A, PDZD11,
GDPD2, DLG3, ENSG00000215120, CXCR3, JPX, ENSG00000274430, ENSG00000276784, FTX, TERF1P7, FGF16, BRWD3, LOC124905202, LOC124900504, SH3BGRL, HMGN5, KLHL4, TUBB4BP8, GLA, HNRNPH2, AC234775.4, NXF5, LOC100128601, TCEAL3, DNAAF6, NUP62CL,
NCBP2L, TMEM164, WDR44, DOCK11, UPF3B, ATP1B4, ENSG00000228466, MEMO1P4, STAG2, ENSG00000232412, TEX13C, APLN, XPNPEP2, ZDHHC9, RAB33A, ENSG00000225046, ENSG00000241418, ENSG00000228089, MBNL3, CROCCP1, SAGE1, CT45A10, ENSG00000219930, ARHGEF6, MIR505,
ENSG00000176970, ENSG00000176289, EOLA1, ENSG00000241489, TMEM185A, HMGB3, ENSG00000270916, VMA21, AF274853.1, FATE1, ENSG00000234200, TREX2, ENSG00000232725, L1CAM, L1CAM-AS1, ENSG00000284987, MIR3202-1, MIR3202-2, IRAK1, MIR718, MECP2, TEX28, FLNA, AC245140.3, DNASE1L1,
UBL4A, DKC1, SNORA56, ENSG00000224069, FUNDC2, CLIC2, TXLNGY, BCORP1, EIF1AY, TTTY10, AC009494.2, TUBB8P11, ENSG00000272438, LINC02593, NOC2L, PLEKHN1, ENSG00000231702, ENSG00000217801, AL390719.3, UBE2J2, AL139287.1, MIR6808, MXRA8, ATAD3C, ENSG00000269737,
MMP23A, ENSG00000215790, GNB1-DT, PRKCZ, PRKCZ-AS1, ENSG00000269896, HES5, AL139246.5, TTC34, PRDM16-DT, ENSG00000279839, AL512413.1, AL365330.1, ENSG00000233304, EEF1DP6, LINC02781, BX005132.1, ENSG00000264341, AL365255.1, NPHP4, ENSG00000229519, ZBTB48, ENSG00000237436, CAMTA1-AS3, CAMTA1,
AL359881.3, Z98884.2, Z98884.1, ENSG00000288816, RNU1-7P, ENSG00000227634, RNU6-991P, RERE, ENSG00000238249, ENSG00000290109, SLC2A5, LOC124900441, MIR34A, MIR34AHG, LNCTAM34A, RPL9P11, UBE4B, KIF1B, AL139424.3, AL139423.2, CIROZ, ENSG00000215785, TARDBP, EXOSC10, AL031291.1,
FBXO44, DRAXIN, C1orf167, C1orf167-AS1, RPL23AP89, SNORA59A, CFAP107, PRAMEF31P, PRAMEF17, LRRC38, RNU6-1265P, KAZN-AS1, CTRC, DNAJC16, DDI2, UQCRHL, ENSG00000227959, ARHGEF19-AS1, ENSG00000233929, SZRD1, RPL22P3, AL137798.1, AL021920.1, ATP13A2, ENSG00000288636,
RCC2-AS1, ACTL8, AL357509.1, TAS1R2, MIR4695, EMC1-AS1, ENSG00000270728, SLC66A1, AKR7A2, ENSG00000240490, MICOS10-DT, ENSG00000270136, RN7SL304P, PLA2G5, LOC117779438, VWA5B1, ENSG00000226664, PINK1, MIR6084, ENSG00000235432, KIF17, EIF4G3, NBPF3, LINC02596, ENSG00000283234,
ENSG00000230068, EPHA8, EPHB2, MIR4684, AL512444.1, RNU6-514P, RNU6-135P, LUZP1, ENSG00000289014, ZNF436, ZNF436-AS1, ELOA, LYPLA2, ENSG00000289835, HMGCL, AL590609.3, SRSF10, LINC02800, ENSG00000232298, AL445471.2, SYF2, AL031432.4, ENSG00000284657, AUNIP, AL033528.2,
PAQR7, ENSG00000223624, PAFAH2, ENSG00000252190, LOC124900433, ZPLD2P, CRYBG2, ENSG00000289452, PIGV, TRNP1, FCN3, AHDC1, RNU6-949P, ENSG00000230833, ENSG00000231344, STX12, AL020997.2, THEMIS2, RPA2, SMPDL3B, ENSG00000270605, SNORA73A, SNORD99, RAB42, ENSG00000277916,
AL645944.2, ENSG00000289710, MATN1-AS1, RN7SKP91, AL451070.1, SERINC2, LDC1P, AL354919.2, MIR5585, KPNA6, EIF3I, TSSK3, RBBP4, TSLIG1, S100PBP, HMGB4, GJA4, ZMYM6, ENSG00000271741, SFPQ, RN7SL503P, TFAP2E, TFAP2E-AS1, ADPRS, TRAPPC3,
UBE2V2P4, MNMIP1, SNORA63C, FTLP18, AC117945.1, LOC124904023, RPS29P6, DNALI1, CDCA8, ENSG00000223589, ENSG00000286552, AL390839.2, RNU6-608P, RNA5SP44, PPIEL, PABPC4, SNORA55, CAP1, AL031985.3, ENSG00000272145, MIR30E, AC119677.1, SCMH1, AC093151.8, FOXO6-AS1,
ENSG00000227538, GUCA2B, ENSG00000236876, RNU6-536P, YBX1, TMEM269, ERMAP, SVBP, ENSG00000237090, ENSG00000225099, EBNA1BP2, CFAP57, MIR6733, RNA5SP46, C1orf210, ELOVL1, ENSG00000288772, SZT2-AS1, MIR6735, KDM4A, ENSG00000284989, SLC6A9, ERI3, TMEM53, ARMH1,
KIF2C, BTBD19, MMACHC, CCDC163, AL604028.1, COX7BP4, POMGNT1, LURAP1, RAD54L, LRRC41, UQCRH, NSUN4, TMEM275, MKNK1, MOB3C, TEX38, EFCAB14-AS1, ENSG00000236476, ENSG00000290081, SLC5A9, AL109659.2, AGBL4-AS1, ELAVL4-AS1, ENSG00000232027, SLC25A6P3,
OSBPL9, ENSG00000230604, RPL9P12, ENSG00000224680, GPX7, SHISAL2A, AC119428.2, RNU7-95P, HNRNPA3P12, LDLRAD1, AL357673.2, AL035415.1, TTC4, AL590440.1, ENSG00000199831, LINC01755, PLPP3, RPL23AP85, ENSG00000225475, C8B, ENSG00000233216, ENSG00000283445, ENSG00000228121, AC093424.1, MIR4711,
NFIA, NFIA-AS1, AC099791.4, KANK4, RNU6-371P, ENSG00000213703, LINC00466, RN7SL130P, ROR1-AS1, AL445205.1, RAVER2, ENSG00000234784, JAK1, LINC01359, DNAJC6, ENSG00000290094, MIR3117, AL592161.1, SLC35D1, RNU6-586P, RNU6-387P, ENSG00000235200, RNU6-1031P, LRRC7, ANKRD13C,
ANKRD13C-DT, AL354872.2, NEGR1, AL513166.1, LRRC53, ERICH3, LHX8, AC099786.1, SLC44A5, RABGGTB, SNORD45C, SNORD45A, MSH4, NEXN, GIPC2, AC098657.2, ENSG00000227288, LINC01361, TTLL7-IT1, ENSG00000289881, ENSG00000232622, MCOLN3, DNAI3, BCL10, ENSG00000223653,
CCN1, CLCA1, SELENOF, ENSG00000289712, ENSG00000238081, ENSG00000233235, CDC7, TGFBR3, ACTBP12, H3P3, ENSG00000223896, ENSG00000229052, RPL36AP11, LOC100421273, CNN3, ENSG00000235501, TLCD4, AC092802.3, ENSG00000230434, ENSG00000230718, LOC100419654, DPYD, VCAM1, SLC30A7, DPH5,
DPH5-DT, LOC124900440, RNU6-965P, LOC100131348, SEPTIN2P1, MIR7852, AL359258.2, STXBP3, ENSG00000237349, WDR47, CFAP276, SARS1, SORT1, GPR61, AL450468.1, STRIP1, LINC01397, LOC124900436, RBM15, RBM15-AS1, SLC16A4, CYMP, CEPT1, DRAM2, ENSG00000236012,
UBE2FP3, RAP1A, RNU6-151P, INKA2-AS1, NUTF2P4, PTPN22, CSDE1, TSPAN2, NGF-AS1, AL049825.1, ENSG00000274468, ATP1A1, ATP1A1-AS1, AL136376.1, IGSF3, NEFHP1, TRIM45, TENT5C, TENT5C-DT, AL359915.1, HSD3B1, ENSG00000249798, SEC22B, ENSG00000223804, ENSG00000290569,
ENSG00000285215, ENSG00000290903, NBPF17P, RNVU1-23, RNVU1-15, NBPF15, ENSG00000290121, RNVU1-2A, RNVU1-28, NBPF20, PDZK1, PIAS3, ANKRD35, POLR3GL, ANKRD34A, ENSG00000287978, LOC124904634, ENSG00000180867, CCT8P1, FMO5, LOC100130018, OR13Z3P, ACP6, NBPF11, RNVU1-21,
MIR5087, RNU1-155P, ENSG00000280649, RNVU1-27, BOLA1, ANP32E, RNU2-17P, CA14, AC242988.1, RPRD2, FALEC, RN7SL600P, ENSG00000236713, CERS2, PRUNE1, GABPB2, AL592424.1, SEMA6C, ENSG00000289288, TMOD4, PSMD4, PI4KB, AL391069.3, RFX5, RFX5-AS1,
POGZ, LOC124900437, MIR554, ENSG00000236940, C2CD4D, ENSG00000240667, SPTLC1P4, LOC100131107, HRNR, ENSG00000183586, LCE2C, LINC01527, SPRR2C, RNU6-160P, S100A8, S100A7, S100A6, S100A5, S100A3, S100A1, S100A13, SNAPIN, NPR1, RN7SL372P, LOC343052,
RNU6-179P, RNU7-57P, ENSG00000287064, SHC1, ZBTB7B, ADAM15, SLC50A1, ENSG00000273088, THBS3-AS1, MIR92B, GBA1LP, CLK2, PKLR, UBQLN4, LAMTOR2, ENSG00000288835, AL365181.1, NAXE, ENSG00000272068, AL590666.4, CRABP2, HDGF, SH2D2A, LRRC71, MIR765,
LOC107985211, CD5L, CD1D, CD1B, CD1E, OR6Y1, IFI16, ENSG00000271890, ENSG00000289484, OR10J6P, SLAMF8, SNHG28, LOC124904434, AL590560.2, AL121987.1, KCNJ10, PEA15, DCAF8, DCAF8-DT, SLAMF7, ENSG00000274562, UFC1, AL590714.1, B4GALT3, MPZ,
ENSG00000289106, CFAP126, ENSG00000289273, C1orf226, UHMK1, UQCRBP2, HSD17B7, ENSG00000230739, RGS4, AL592435.2, AL391001.1, ENSG00000224702, ALDH9A1, ENSG00000215838, UCK2, AL358115.1, CNN2P10, TADA1, STYXL2, ENSG00000272205, RPS18P4, Z99943.1, ENSG00000250762, RPL34P1, LOC101928565,
RPL7AP21, FIRRM, METTL18, SCYL3, ENSG00000226967, GORAB-AS1, FMO4, LOC100422548, DNM3, PIGC, Z97198.1, ANKRD45, ENSG00000285777, ENSG00000236535, CLEC20A, RALGPS2, ENSG00000273062, ENSG00000289432, LOC124900432, COX5BP8, ENSG00000224620, ENSG00000227141, ENSG00000229407, ENSG00000261831, RPSAP16,
ENSG00000230124, XPR1, ENSG00000225857, KIAA1614-AS1, ENSG00000288574, AL161734.2, AL355482.1, ENSG00000231684, ENSG00000226570, AL445228.1, RN7SL654P, C1orf21, C1orf21-DT, AL078645.1, LOC100129573, ENSG00000285847, NIBAN1, SWT1, TRMT1L, MCRIP2P2, PLA2G4A, LINC01036, FDPSP1, CLPTM1LP1, ENSG00000228215,
LOC100130137, RN7SKP126, MIR1278, B3GALT2, LOC105371672, CFHR5, AL136322.1, NEK7, ATP6V1G3, ENSG00000229989, ENSG00000228530, RNU6-716P, AC097065.2, MROH3P, CACNA1S, ENSG00000223774, ENSG00000232296, ARL8A, RNU6-89P, LOC100420423, KDM5B, ENSG00000228288, AC098934.4, ACTG1P25, CYB5R1,
MYOG, CHI3L1, FMOD, PRELP, LAX1, ENSG00000227417, ENSG00000225522, GOLT1A, AL592114.3, RBBP5, SLC60A1, NUCKS1, RAB29, AC119673.1, SLC26A9, LOC124900428, ENSG00000287432, ENSG00000226945, PFKFB2, YOD1, AL445493.3, CR1L, CD46P1, ENSG00000274059, CD34,
ENSG00000287046, ENSG00000231648, AL023754.2, ENSG00000224260, HSD11B1, IRF6, ENSG00000289700, ENSG00000283952, SNX25P1, AL606468.1, NENF, ENSG00000224535, ENSG00000228067, ENSG00000237980, BATF3, RPS5P4, AL592402.1, PROX1, PROX1-AS1, AL929236.1, ESRRG, EPRS1, IARS2, ENSG00000270708, RPLP0P5,
MARK1, HLX, HLX-AS1, ENSG00000289142, ENSG00000238042, LINC02257, AL513314.1, BROX, AIDA, TLR5, RN7SKP49, FBXO28, LOC124900425, DEGS1, AL596330.2, LBR, AC099066.1, TMEM63A, LEFTY2, ENSG00000177770, ITPKB, COQ8A, PRSS38, WNT9A, LINC02809,
C1orf35, ENSG00000224566, IBA57, TRIM11, AL139288.1, H3-4, RPL23AP15, ENSG00000183929, RAB4A, RAB4A-AS1, AL160004.1, RNA5SP78, LOC124904542, ENSG00000224407, LINC01737, COG2, RNA5SP79, GNPAT, FSAF1, SPRTN, RNU5A-5P, AL353052.2, RNU4-77P, SLC35F3, LOC124904553,
RPL9P10, LNCATV, ENSG00000258082, LINC01348, ARID4B, GGPS1, MTND6P14, ENSG00000237922, MT1HL1, RYR2, MIR4428, ENSG00000232989, KRT18P32, AL358176.4, LOC100506929, AL359764.3, KMO, OPN3, CHML, ENSG00000213026, LOC100129949, CICP21, AKT3-IT1, DESI2, ENSG00000223353,
KIF26B-AS1, ENSG00000238224, SMYD3-AS1, SMYD3, TFB2M, CNST, AL591848.3, SCCPDH, AHCTF1, LOC100419806, ENSG00000228982, LOC100131465, RNA5SP82, ENSG00000290683, AL390728.5, NLRP3, OR2W5P, LOC102724446, OR2T10, RNA5SP298, GTPBP4, AL359878.1, IDI1, RNU6-889P, ENSG00000234556,
ENSG00000234170, LOC105376350, ENSG00000231743, PITRM1-AS1, LOC124902537, AL450322.1, KLF6, ENSG00000288755, RNU6-163P, AL355303.1, ENSG00000291045, GDI2, AL596094.1, ENSG00000240180, ENSG00000232807, ENSG00000229664, SDCBPP1, ENSG00000212743, ENSG00000270811, SFMBT2, RNU6-535P, ENSG00000236420, ENSG00000228027, ENSG00000280086, LOC105376412,
RNU6-1095P, UPF2, RN7SL198P, ENSG00000289395, RNU6ATAC39P, AL353586.1, OPTN, ENSG00000289266, ENSG00000228330, MCM10, UCMA, ENSG00000226209, SEPHS1, ENSG00000289585, LOC105376419, AL355870.1, RNA5SP301, RPP38, RPP38-DT, FAM171A1, MINDY3, PTER, VIM, HACD1, LOC105376440,
RNU6-15P, ENSG00000233318, AL158211.3, AL513128.1, MSRB2, ENSG00000286924, KIAA1217, HIRAP1, GAD2, PDSS1, SELENOOLP, ENSG00000279212, HSPA8P3, ABI1, ANKRD26, ENSG00000213770, ENSG00000285737, ENSG00000230500, AL390866.1, AL355501.1, MIR8086, BAMBI, ENSG00000225976, ENSG00000289386, LOC124902403,
MTPAP, DNM1P17, RN7SL63P, EPC1, EPC1-AS1, ENSG00000288987, RNU6-847P, RNU6-193P, ENSG00000283000, ATP6V1G1P4, RNU6-1167P, ENSG00000288893, AL355300.1, TLK2P2, ZNF33A, ENSG00000290535, SEPTIN7P9, ENSG00000228882, ENSG00000237592, CCNYL2, ENSG00000279239, LINC01518, ENSG00000259869, LINC02623, MIR5100,
ENSG00000285712, FXYD4, ENSG00000237590, CXCL12, TMEM72, RASSF4, TMEM72-AS1, AL353801.3, ENSG00000277757, OR6D1P, ENSG00000289092, MSMB, ANXA8L1, ENSG00000285402, LINC00842, GPRIN2, GDF2, SHLD2P3, RPS6P14, TMEM273, C10orf71, CHAT, ASAH2, ENSG00000226200, ENSG00000231345,
ASAH2B, AL589794.2, LOC105378305, LINC02621, RN7SL591P, AC067751.1, ENSG00000224301, ENSG00000228065, LRRTM3, ENSG00000289325, MIR7151, DNAJC12, RPL12P8, MYPN, ENSG00000233590, DNA2, ENSG00000214881, RNU6-571P, KIFBP, ACTBP14, LOC101928994, AL596223.2, ENSG00000232734, AC016821.1, LOC124902444,
SAR1A, PPA1, LRRC20, EIF4EBP2, ENSG00000280401, NODAL, RN7SL840P, ENSG00000231471, AC016542.1, PLA2G12B, NUDT13, MSS51, USP54, AC073389.1, ENSG00000235316, SEC24C, LOC124902453, ZSWIM8-AS1, NDST2, ENSG00000224195, CAMK2G, VCL, POLR3DP1, KAT6B, AC018511.1,
ZNF503, ZNF503-AS2, AC010997.3, ENSG00000272692, AC010997.5, ENSG00000279814, RNA5SP321, AL391421.1, DLG5, LINC00856, AC010163.2, AL356753.1, MBL3P, AL512662.2, RPS12P2, ENSG00000234382, MAT1A, DYDC2, ENSG00000231082, CERNA2, LRIT2, ENSG00000225928, OPN4, ENSG00000289258, ADIRF,
AL136982.3, NUTM2D, CFL1P1, LOC124900295, IFIT5, PANK1, PANK1-AS1, AL157400.1, ENSG00000270670, ENSG00000289512, LOC124902479, ENSG00000224851, ENSG00000214549, ENSG00000221042, ENSG00000105988, CPEB3, MARCHF5, ENSG00000280485, PIPSL, ENSG00000234724, ACSM6, PDLIM1, RNA5SP324, LCOR, SLIT1-AS1,
ENSG00000231398, AL355490.2, EBAG9P1, CPN1, CYP2C23P, ENSG00000270623, ERLIN1, BLOC1S2, OLMALINC, ENSG00000289301, SEMA4G, MIR608, LZTS2, SMARCE1P7, BTRC, RNU2-59P, MIR3158-1, MIR3158-2, OGA, KCNIP2-AS1, HPS6, LDB1, PPRC1, ENSG00000273485, CALHM3,
AL121929.2, ENSG00000289972, GSTO1, LOC105378464, LINC02624, LOC105378473, ENSG00000272160, XPNPEP1, SNRPGP12, SMNDC1, ENSG00000213247, AL136119.1, TECTB, RPS15AP30, TDRD1, ENSG00000230165, ENSG00000279796, LOC101927692, RNU6-1121P, LINC02626, GFRA1, PNLIP, ENSG00000232091, MIR3663HG, ENSG00000225155,
ENSG00000213574, DENND10, PRDX3, RGS10, MCMBP, PLPP4, WDR11, WDR11-DT, ENSG00000278484, AC025947.1, NSMCE4A, BTBD16, ARMS2, HTRA1, ENSG00000227586, LINC02641, GPR26, ENSG00000231138, LHPP, EEF1AKMT2, ENSG00000258539, CTBP2, RPS27P18, RNA5SP328, LINC00601,
LINC01163, ENSG00000285615, ENSG00000287997, C10orf143, GLRX3, LOC124900609, ENSG00000280446, BNIP3, LINC02870, ENSG00000229081, CFAP46, ENSG00000224758, ENSG00000289039, ENSG00000289633, ADGRA1, ENSG00000256925, UTF1, ADAM8, MTG1, SPRN, SCART1, SCGB1C1, SIRT3, PSMD13, IFITM5,
ENSG00000255533, AC136475.4, B4GALNT4, RNH1, LOC124906938, LRRC56, AC131934.1, RPLP2, MUC6, AC061979.1, MUC5B, MUC5B-AS1, AC091196.1, PRADX, ENSG00000230980, MIR483, IGF2-AS, ENSG00000275666, ENSG00000276105, COX6CP18, SNORA54, OSBPL5, AC108448.1, AC109309.1, ZNF195,
OR7E12P, AC127526.5, ENPP7P15, RPS3AP39, ART1, RHOG, STIM1-AS1, AC090587.2, MIR4687, OR52K1, C11orf40, OR52I2, OR51A9P, OR51C4P, ENSG00000231070, OR52R1, OR51H2P, OR51A2, OR52J2P, OR52E1, OR52Z1, BGLT3, OR51J1, OR51Q1, UBQLN3,
OR52H1, OR52N5, KRT18P58, ENSG00000234895, FHIP1B, CNGA4, CAVIN3, TPP1, AC091564.6, AC107884.2, PPFIBP2, NLRP10, CASC23, TUB, SNORA3A, DENND2B, AKIP1, WEE1, RPL23AP65, LOC101928008, ENSG00000254554, RNF141, IRAG1-AS1, CTR9, ENSG00000286959,
AC124276.1, AC013549.3, ENSG00000255018, BMAL1, FAR1, COPB1, PSMA1, CYP2R1, ENSG00000290957, RPS2P40, SAA3P, MRGPRX12P, RNA5SP333, SAA2-SAA4, LDHC, ENSG00000256734, MISFA, SPTY2D1, CSRP3, NAV2, PRMT3, SLC6A5, ENSG00000254906, ENSG00000171714, AC107886.1,
ENSG00000254819, LINC00678, METTL15, LINC01616, DNAJC24, DCDC1, PAX6, ENSG00000281880, ENSG00000285283, RCN1, WT1-AS, WT1, DEPDC7, TCP11L1, KIAA1549L, C11orf91, LOC101929918, NAT10, ENSG00000254708, ELF5, ENSG00000255427, CD44, CD44-DT, ENSG00000255443, ENSG00000215380,
PAMR1, TRIM44, AC090692.2, WEE2P1, COMMD9, AC087277.2, AC009656.1, LRRC4C, ENSG00000242729, ENSG00000254914, TTC17, AC087276.2, MIR670, MIR670HG, SEC14L1P1, ACCSL, AC134775.1, AC010768.4, TSPAN18-AS1, SYT13, LOC105376654, AC044839.3, ENSG00000254871, ENSG00000289990, CREB3L1

Transcription factor: TCF4 (transcription factor 4)
